Organism: Rattus norvegicus
Source: miEAA, GO Annotations indirect mature

microRNAs (1):
- rno-miR-200a-3p

microRNA set: cranial skeletal system development (GO:1904888)
